# Positive Regulation of Purine Nucleotide Biosynthetic Process (GO:1900373)

Organism: Homo sapiens
Source: Enrichr library GO Biological Process 2026
Set type: genes annotated to a Gene Ontology biological process
Resource: http://www.geneontology.org/

Genes (9):
- ENO1 (enolase 1)
- GUCA1A (guanylate cyclase activator 1A)
- IL4 (interleukin 4)
- PID1 (phosphotyrosine interaction domain containing 1)
- PINK1 (PTEN induced kinase 1)
- PPARA (peroxisome proliferator activated receptor alpha)
- TMSB4X (thymosin beta 4 X-linked)
- TREM2 (triggering receptor expressed on myeloid cells 2)
- VCP (valosin containing protein)
